GO term: asymmetric stem cell division
Species: Caenorhabditis elegans
Database: Gene Ontology annotations
Description: Division of a stem cell during which it retains its identity and buds off a daughter cell with a new identity.
Identifier: GO:0098722
Parent terms: is a asymmetric cell division; is a stem cell division
Aspect: biological process
Evidence codes: IGI genetic interaction; IMP mutant phenotype

Genes annotated directly (2):
- ztf-6 (Zinc finger protein ztf-6): involved in, IMP PMID:29301976
- rnt-1 (Runt-related transcription factor rnt-1): involved in, IGI with bro-1 (occurs in seam cell) PMID:31740621
